# pyruvate dehydrogenase (acetyl-transferring) kinase activity

Organism: Danio rerio
Source: Gene Ontology annotations
Aspect: molecular function
Evidence codes: IBA biological aspect of ancestor

Catalysis of the reaction: ATP + L-seryl-[pyruvate dehydrogenase E1 alpha subunit] = ADP + H+ + O-phospho-L-seryl-[pyruvate dehydrogenase E1 alpha subunit].

Genes annotated directly (3):
- bckdk (branched chain keto acid dehydrogenase kinase): enables, IBA
- pdk1 (pyruvate dehydrogenase kinase, isozyme 1): enables, IBA
- pdk3a (pyruvate dehydrogenase kinase, isozyme 3a): enables, IBA

Identifier: GO:0004740
Parent terms: is a protein serine/threonine kinase activity
